Organism: Homo sapiens
Source: CellMarker 2.0
Tissue: Adipose tissue
Condition: normal

Marker genes (2):
- HLA-DRA (major histocompatibility complex, class II, DR alpha): experiment (PMID 34380013)
- HLA-DRB1 (major histocompatibility complex, class II, DR beta 1): experiment (PMID 34380013)

Cell type: Dendritic cell, Adipose tissue
Cell Ontology: CL:0000451
Papers: Spatial mapping reveals human adipocyte subpopulations with distinct sensitivities to insulin. Cell metabolism 2021 (PMID 34380013)
